# bulbus cordis

Organism: Mus musculus
Source: Alliance of Genome Resources curated wild-type expression
Aspect: anatomical structure

Genes expressed here (34):
- Acta2 (actin alpha 2, smooth muscle, aorta): (TS12, RNA in situ) PMID:8575061; (TS15, RNA in situ) PMID:8575061; 1 more
- Bmp10 (bone morphogenetic protein 10): (TS14, RNA in situ) PMID:10072785; (TS17, RNA in situ) PMID:10072785
- Cep164 (centrosomal protein 164): (TS15, knock-in reporter) PMID:31990917
- Chd2 (chromodomain helicase DNA binding protein 2): (TS17, knock-in reporter) PMID:18386809
- Cradd (CASP2 and RIPK1 domain containing adaptor with death domain): (TS17, knock-in reporter) PMID:15865046
- Cryab (crystallin, alpha B): (TS17, immunohistochemistry) PMID:8989522
- Des (desmin): (TS17, immunohistochemistry) PMID:8989522
- Dgkq (diacylglycerol kinase, theta): (TS17, immunohistochemistry) PMID:24079595
- Dkk1 (dickkopf WNT signaling pathway inhibitor 1): (TS16, RNA in situ) PMID:10495270
- Dkk3 (dickkopf WNT signaling pathway inhibitor 3): (TS17, RNA in situ) PMID:10495270
- Ednra (endothelin receptor type A): (TS13, RNA in situ) PMID:9449664; (TS15, RNA in situ) PMID:9449664
- Erbb3 (erb-b2 receptor tyrosine kinase 3): (TS17, RNA in situ) PMID:7477375
- Foxo1 (forkhead box O1): (TS13, knock-in reporter) PMID:21397048; (TS17, knock-in reporter) PMID:21397048
- Gpx3 (glutathione peroxidase 3): (TS15, RNA in situ) PMID:9508085
- Hand2 (heart and neural crest derivatives expressed 2): (TS13, RNA in situ) PMID:8533092; (TS17, knock-in reporter) PMID:38703044
- Hyal2 (hyaluronoglucosaminidase 2): (TS13, immunohistochemistry) PMID:28196902
- Itga6 (integrin alpha 6): (TS13, RNA in situ) PMID:8573717
- Lbh (limb-bud and heart): (TS15, RNA in situ) PMID:11336496; (TS17, RNA in situ) PMID:11336496; 1 more
- Matr3 (matrin 3): (TS13, knock-in reporter) PMID:25574029
- Meox2 (mesenchyme homeobox 2): (TS16, immunohistochemistry) PMID:9118475
- Mid2 (midline 2): (TS17, RNA in situ) PMID:10400986
- Nppa (natriuretic peptide type A): (TS15, immunohistochemistry) PMID:12074552; (TS15, RNA in situ) PMID:2962900
- Pcsk5 (proprotein convertase subtilisin/kexin type 5): (TS17, RNA in situ) PMID:16354705
- Plagl1 (pleiomorphic adenoma gene-like 1): (TS17, RNA in situ) PMID:16193498
- Rapgef5 (Rap guanine nucleotide exchange factor (GEF) 5): (TS15, RNA in situ) PMID:31163262
- Rcan1 (regulator of calcineurin 1): (TS17, RNA in situ) PMID:11231093; (TS15, RNA in situ) PMID:11231093
- Setd4 (SET domain containing 4): (TS17, RNA in situ) PMID:12466854
- Sik1 (salt inducible kinase 1): (TS13, RNA in situ) PMID:7893599
- Slc8a1 (solute carrier family 8 (sodium/calcium exchanger), member 1): (TS13, RNA in situ) PMID:10525196
- Tagln (transgelin): (TS12, RNA in situ) PMID:8575061; (TS13, RNA in situ) PMID:8575061
- Tardbp (TAR DNA binding protein): (TS15, knock-in reporter) PMID:20040602
- Vasn (vasorin): (TS17, knock-in reporter) PMID:22426063
- Vegfa (vascular endothelial growth factor A): (TS14, knock-in reporter) PMID:10433823
- Zfpm2 (zinc finger protein, multitype 2): (TS15, RNA in situ) PMID:10330188

Further genes annotated to more specific terms (27):
- Hand1 (heart and neural crest derivatives expressed 1)
- Tgfb2 (transforming growth factor, beta 2)
- Nkx2-5 (NK2 homeobox 5)
- Cripto (cripto, EGF-CFC family member)
- Nfatc1 (nuclear factor of activated T cells, cytoplasmic, calcineurin dependent 1)
- Pitx2 (paired-like homeodomain transcription factor 2)
- Itga4 (integrin alpha 4)
- Tnnc1 (troponin C, cardiac/slow skeletal)
- Fn1 (fibronectin 1)
- Gata4 (GATA binding protein 4)
- Mtus1 (mitochondrial tumor suppressor 1)
- Plxna2 (plexin A2)
- Cdh5 (cadherin 5)
- Sema6d (sema domain, transmembrane domain (TM), and cytoplasmic domain, (semaphorin) 6D)
- Fbln1 (fibulin 1)
- Smpx (small muscle protein, X-linked)
- Ufd1 (ubiquitin recognition factor in ER-associated degradation 1)
- Hspg2 (perlecan (heparan sulfate proteoglycan 2))
- Fgf9 (fibroblast growth factor 9)
- Cav3 (caveolin 3)
- Myl2 (myosin, light polypeptide 2, regulatory, cardiac, slow)
- Ca2 (carbonic anhydrase 2)
- Sema3c (sema domain, immunoglobulin domain (Ig), short basic domain, secreted, (semaphorin) 3C)
- Pecam1 (platelet/endothelial cell adhesion molecule 1)
- Aplnr (apelin receptor)
- Tmsb4x (thymosin, beta 4, X chromosome)
- Snai1 (snail family zinc finger 1)

Identifier: EMAPA:16333
Parent terms: part of heart; part of primitive heart tube
Child terms with annotated genes: bulbus cordis caudal half (8); bulbus cordis rostral half (24); bulbus cordis endocardial tube (2); bulbus cordis endocardial lining (5); bulbus cordis cardiac muscle (9)
